Set: MP_ABNORMAL_LIVER_COPPER_LEVEL
Species: Mus musculus
Database: MSigDB 2026.2.Mm, Mammalian Phenotype Ontology
Description: anomaly in the amount of copper present in the liver tissue
Exact source: MP:0003065

Members (6):
Atox1 Atp7a Atp7b Cp Sco2 Steap3
